Compound: ROPIVACAINE
Species: Homo sapiens
Database: Probes & Drugs

Targets (12):
- KCNK3 (potassium two pore domain channel subfamily K member 3): cellular pActivity 4.28
- LMNA (lamin A/C): biochemical pActivity 5.6
- SCN10A (sodium voltage-gated channel alpha subunit 10): blocker; drug target
- SCN11A (sodium voltage-gated channel alpha subunit 11): blocker; drug target
- SCN1A (sodium voltage-gated channel alpha subunit 1): blocker; drug target
- SCN2A (sodium voltage-gated channel alpha subunit 2): blocker; drug target
- SCN3A (sodium voltage-gated channel alpha subunit 3): blocker; drug target
- SCN4A (sodium voltage-gated channel alpha subunit 4): blocker; drug target
- SCN5A (sodium voltage-gated channel alpha subunit 5): blocker; biochemical pActivity 4.56
- SCN7A (sodium voltage-gated channel alpha subunit 7): blocker; drug target
- SCN8A (sodium voltage-gated channel alpha subunit 8): blocker; drug target
- SCN9A (sodium voltage-gated channel alpha subunit 9): blocker; drug target
